Organism: Homo sapiens
Source: ChEA3 tissue library, upper GI
Content: genes co-expressed with the factor in samples of this tissue

Co-expressed genes (300):
LAMA4, VPS13B, FAT4, RP11-648L3.1, CCND2, FBN1, PBX1, LDB2, FSTL1, PIEZO2, VCAN, MEIS1, SAMM50P1, PTCH2, COL14A1, SYNE1, PEG3, TAS2R3, USP17L7, UBQLN3, RP1-37M3.8, SHLD2P2, BLTP1, RIMBP3C, FAT3,
LRP6, ZNF281, RP11-677M14.6, ANKRD50, FREM2, GPC3, WASF3, CEP350, RP11-709A23.2, CTB-78O21.1, RELN, MPDZ, RP11-383G10.3, SACS, DDX17, RP11-575G13.2, RBM5, DCHS1, CYBRD1, TTC3, FBN2, ADGRL2, PTPN4, AKAP12, LIFR,
SESN3, CDC42BPA, PCDH18, NID1, TAS2R31, CEP170, AP000769.1, PEG10, ZEB2, TAS2R20, DST, AP004289.2, NANOGP5, RP11-136F16.2, OGT, AC006994.1, KCTD12, ARHGAP21, MATR3, GAB1, ZNF562, MUSK, FRS2, HELZ, MTRNR2L8,
CDON, KLHL31, CTD-2550O8.7, MTRNR2L6, PDGFRA, GPRASP2, NPAT, TOP2B, CBX5, NEB, RP11-445J14.1, IFNK, ALMS1, SBSPON, LNPEP, NIPBL, GPC6, COL6A6, ATM, KALRN, MED13L, ADD3, SF3B1, USP17L22, GPR52,
NOTCH2, NKX6-2, NKTR, AKAP13, FGB, RP11-144O23.8, LTBP1, TIA1, SLC5A3, TEX47, ZNF521, C1orf35, ANXA6, MCC, MYH3, EIF4G3, DOCK11, CTNNA3, ATP2B4, SEC31A, RP11-521A24.1, UQCRBP1, RP11-274B21.1, PDE10A, ZNF354B,
CHRM2, RP11-311B14.1, BPTF, MTND6P32, TAS2R19, KMT2C, FBXL13, RP11-351I21.7, PTPRD, RPL23AP33, RP11-751K21.1, MACF1, JMJD1C, RP11-678L1.1, SNRPGP18, PDE8A, RP11-556O9.4, COLGALT2, PLCG2, INSM2, KCNMB3, AC090960.1, RP11-712B9.6, RP11-613C6.4, CDH11,
RPL7P41, HNRNPA1P2, MTCO1P55, POLI, PPP1R12A, CUBNP2, STRADBP1, COPZ2, FAM90A3, FAM90A15, AP000949.1, FAM90A18, FAM90A19, PIKFYVE, FAM90A16, ELOCP3, VN1R12P, FAM90A9, PCDHGA4, PREX2, FAM90A14, RP11-56H16.1, WDFY3, RP11-343B5.1, FAM90A5,
HMGN1P2, RO60, TSHB, GLIPR1L1, POSTN, CTSLP8, HERC1, ZBTB37, MAGEB16, RP11-347H15.5, LRP4, RP3-406A7.3, PSMD10P1, LRRC74A, H2BC3, OGN, BCLAF1, RP11-374M1.10, HNRNPH1, DAPK1, HAPLN4, INS-IGF2, NUDT4, ANOS1, AQP4,
ITGA8, HNRNPA1P29, PTTG3P, RASSF2, APOB, SYNE2, CHD2, WASH5P, RP11-797J4.1, PAMR1, ESCO1, ANO6, LUM, PANK1, BNIP3P26, PCDH7, CCDC171, PHF3, IMMP1LP1, RPH3AL, RIF1, RPS24P7, SMAD2, ATOH8, H1-3,
FRAS1, HABP4, AC109631.1, PGM5, CICP9, RP11-474L11.5, NBAS, FLRT3, LRIG1, NID2, FAT1, REM2, CRYBG3, TBC1D3, NCOR1, PCDH9, PPP1R12B, TRIM34, SMARCA2, GULP1, TIRAP, FBXL5, RGPD6, VIM, AC104058.1,
PTGER3, AL023806.1, EIF4B, SERPINA6, CXADRP3, UBXN7, RP11-392P7.1, PTH1R, GPATCH2L, AC019070.1, RIMKLB, MARCKS, B4GALNT2, H2AZ2, RP1-315G1.1, FERMT2, TSPYL2, MYLK, PIGFP2, PRUNE1, KCNMA1, HECTD2, DENND5A, GAS7, AC006355.3,
RP11-33B1.1, AC011155.1, NBPF1, DOP1A, SEC24A, SLC41A2, CENPF, EPHA7, CH17-125A10.1, SYDE2, SP3, DBIL5P2, MED13, USP34, ZNF704, RP11-159D12.5, PROM1, RAB11FIP2, FAP, BAZ2B, SLC16A14, MXRA5, RALGPS1, ITPR1, PJA2

Transcription factor: KMT2A (lysine methyltransferase 2A)
